Gene set: GOBP_GLYCOSAMINOGLYCAN_METABOLIC_PROCESS
Species: Homo sapiens
Database: MSigDB 2026.2.Hs, GO biological process
Description: glycosaminoglycan metabolic process
Exact source: GO:0030203

Members (64):
PDGFB, AP2A1, GCNT2, B4GALT7, XYLT1, IL1B, ITIH2, LYG2, LYVE1, ITIH5, HEXB, CHST9, IDUA, TGDS, ITIH1, SGSH, HYAL2, PGLYRP3, NFKB1, PXYLP1, ITIH4, GNS, FGF2, HS3ST3A1, B3GAT3,
HS3ST2, PGLYRP2, STAB2, PGLYRP1, UGDH, HYAL3, B3GAT1, CD44, UXS1, XYLT2, GUSB, TNFAIP6, HEXA, HYAL4, CEMIP, HS3ST3B1, ITIH3, EGF, HYAL1, ITIH6, CLTC, B3GALT6, IDS, HAS1, CLN6,
HAS2, HMMR, ABCC5, LYG1, GALNT5, TGFB1, EXT2, HS3ST1, EXT1, HAS3, SLC9A1, PGLYRP4, SPAM1, CEMIP2
